Organism: Mus musculus
Source: Gene Ontology annotations
Aspect: biological process
Evidence codes: IBA biological aspect of ancestor; IEA electronic annotation; IMP mutant phenotype; ISO sequence orthology; ISS sequence or structural similarity

Genes annotated directly (5):
- Rbbp8 (retinoblastoma binding protein 8, endonuclease): involved in, IBA; IEA; ISO
- Rnf138 (ring finger protein 138): involved in, ISS; IBA; IEA; ISO
- Rad52 (RAD52 homolog, DNA repair protein): acts upstream of or within, ISO PMID:19506022 | involved in, IMP PMID:22912580; IEA
- Helq (helicase, POLQ-like): involved in, ISS; IBA; IEA; ISO
- Slx4 (SLX4 structure-specific endonuclease subunit): involved in, IEA; ISO

GO term: DNA double-strand break processing involved in repair via single-strand annealing
The 5' to 3' exonucleolytic resection of the DNA at the site of the break to form a 3' single-strand DNA overhang that results in the repair of a double strand break via single-strand annealing.
Identifier: GO:0010792
Parent terms: is a DNA double-strand break processing; part of double-strand break repair via single-strand annealing
